Set: hsa-miR-3064-5p
Species: Homo sapiens
Database: Harmonizome dataset TargetScan Predicted Nonconserved microRNA Targets
Link: http://www.targetscan.org/cgi-bin/targetscan/vert_70/targetscan.cgi?mirg=hsa-miR-3064-5p
Set type: microRNA
Association: target gene-microRNA associations predicted using nonconserved miRNA seed sequences
Measurement: association by computational motif search

Genes (641):
SAMD9L, GLDN, ZNF707, CARD17P, ZNF799, PLEKHG2, DKK3, HSD17B14, P2RX7, PIK3R6, HHAT, DENND4A, SNAPIN, LINC02693, CNOT10, ZNF443, ODR4, FCRL2, VPS33A, ANKRD36, TAS2R1, AP5S1, ELOVL7, ZNF582, LMCD1,
STXBP5, TMEM167B, MFSD11, IL18BP, FAM124A, EIF4B, TRAPPC3L, FBXL17, ZNF772, KLHL18, CSTB, CFH, CABCOCO1, HPSE2, RPS24, PSAPL1, GPHRA, EVC2, VPS4A, CREG2, UCP2, MOB3A, KBTBD12, BBS12, ZNF782,
OAS2, CYP4F22, ATP6V1D, ST3GAL2, RAE1, VWA8, RFXANK, HNMT, MCM6, PRR15L, IKBKG, FLG2, PTGER2, CHAT, AHNAK2, DHRS3, OR2H1, CA10, PLK2, DNAJB5, UNC5B, LPAR4, GPHRB, UNC93A, SHROOM3,
TMEM154, INSYN2B, SH3BGRL3, KIF4B, CCDC185, ZNF765, ABCA4, CHRAC1, VIPR1, EI24, LOXL3, CENPO, CLIP2, DAP, IL33R, IL17RA, RHOBTB2, SNX22, CD160, PRKACG, RPP30, SLC46A2, AP1M1, MIDN, SHPK,
THRSP, ANHX, PRXL2B, TGM4, SHISA7, EVL, SLC35D3, MGST2, MSRB2, PEX11G, RUNX1, L3MBTL2, DOCK8, GFER, TIFA, CD320, CDSN, PHLDB1, FOXN1, HPGDS, SPRR2G, C10orf67, DOK3, BGN, COA8,
WDR64, CKS1B, FRMD4A, QPCTL, ARL15, ACACB, TMEM37, ANKS6, SPRYD7, FBXO6, WNK3, MTCL2, CLIC6, ARSA, TSPYL5, RIPPLY1, COMMD9, KHSRP, CMAS, NINJ1, CCR3, DUSP4, GAL3ST3, FLT3LG, IGF2BP2,
STRN, ZSWIM7, SARDH, PTPN14, POU2AF1, LIX1, CHMP1A, CEP41, CCDC186, NRIP2, ZNF81, DBNDD2, FBXO17, DIDO1, TUFT1, PPP1R12B, CHCHD10, TMEM64, DRC7, SCIMP, ZNF396, SPMIP8, PKHD1, MYLK2, TAF6,
PTGDR, MYL10, SIRT1, LITAF, PDE8A, SLC17A9, PRDM10, LMX1B, PCDH20, STMN4, MAST3, TMEM74, SLC2A6, HIP1R, RSKR, CA9, CSTPP1, ADRB1, ALPK2, CACFD1, NFASC, RBM10, PLPPR2, BRD4, CASP10,
CUEDC1, AKAP4, RBMS2, GATD1, KLF4, KLF3, PRDM4, ZNF662, GLYCTK, FCN1, GSTM5, NUBP1, STAT5A, CMTM5, ARF4, HSD17B1, BORCS6, LRRN2, NOLC1, ACP2, AMOTL2, HES2, YRDC, LRSAM1, PIGU,
IVD, PTH2R, LIMD2, VPS37B, ATP5F1C, MRPS16, NHLRC2, PHF13, ADGRG2, GAPVD1, OAS3, AUNIP, AAK1, ETV7, INF2, MYNN, ANXA8, NUDT15, ADCY1, NOTUM, C16orf82, ALOX5, RHOF, RFTN1, CRYL1,
C17orf107, MASP1, HTR3B, COL13A1, POC1A, MLXIP, ANXA8L1, ZNF500, FGF19, LSP1, PPHLN1, KIRREL1, LRGUK, CABP4, FCMR, MYH7B, PSMC2, TEF, BTRC, RDH13, SERPINE1, ARHGAP31, MMRN1, BMP8B, ELMOD3,
TMEM248, CNOT6L, ZCCHC4, SLC5A1, SIX4, MEGF6, PAICS, CNP, SDR16C5, RIT1, ZNF70, DNAJC9, PPP1R9A, PLEKHG3, POFUT1, KRTAP24-1, CYFIP2, ASXL2, TRAPPC10, ISL2, KLHL25, MMP2, CYP1A1, MAN1A1, TGFB1I1,
PSMB8, ANGPTL4, KCNJ13, IL34, MAMLD1, SNAPC4, ZNF397, TBC1D23, B3GNT3, RNF146, EVI5L, RASA4, TANC2, PFDN1, LAIR1, CCDC169-SOHLH2, FBXW4, MAP4, DDX3Y, SLC25A53, CNTN3, ARL14, CCND3, TMEM198, DEXI,
PNMA3, RHPN1, TRIM35, COL16A1, CNN3, ATP11C, IL1R1, MTG2, LRRN4CL, OXNAD1, GABRP, TMEM164, SSH2, SOHLH2, CCDC80, ABCC1, KCNAB1, MPP1, PGGHG, MAN1C1, GPSM1, TNFRSF25, SH3TC2, IQSEC3, ITGA3,
INPP5F, IGSF1, SAMD13, TBCD, RRM2, QRICH1, CHRM1, MLIP, ABITRAM, CYTH4, BTN3A3, ABHD12B, PPIL2, SCARF2, GRIN3A, RTL4, FAT3, SETD3, HGF, PCTP, ARMC1, KANK2, SHOX, IDH2, NUP50,
CERS1, ANKRD44, AGPAT3, FSTL4, ANXA11, MKRN2, IL2RA, PTPRJ, USH1G, C5orf22, UBAP2, TC2N, SYT4, RIC8B, ZNF12, MS4A7, CYP7A1, TNFSF11, ICOS, CERS6, AGGF1, DPP10, ZCCHC3, ARHGAP20, MBNL3,
SPRTN, SLC25A16, TNFRSF19, IMPACT, MRPL18, ZNF425, SYN2, MIB1, ARHGEF3, NFKBIA, USP20, SLF2, TBC1D16, RBMX2, PHETA1, CDK5RAP2, TMEM35B, UBE2L3, TTC13, FBXO41, BTN3A2, RFPL4B, XRCC6, KIF1B, NFX1,
TUB, EXOC7, CCDC83, TRIM31, COL24A1, GNPTAB, ACKR2, STK38, NAA40, DDX51, KCNJ15, PIK3R4, GNB5, PTPN18, BAGE, MSRB1, THEM4, ZNF471, CLASP2, ASPH, LPCAT2, TSTD3P, ZFAND3, LOC286238, TRA2B,
NSDHL, SERINC2, PLEKHF1, LY86, CA7, RPL36A, PPP1R26, TMEM132E-DT, RAB28, CHIT1, SLC22A2, PTPN9, SLC6A15, SIGLEC1, EVI5, CYP2W1, RHAG, MBNL2, TMX4, SYNJ2, RNF222, PACSIN2, GPR88, GRAMD2A, MARCHF4,
CIMAP2, SPATA31D3, UBXN10, ODF2, SPATA31D4, FRMD1, RORB, MAP7D2, SLC30A5, AKT3, FSTL3, SUMF2, FYCO1, ESPN, PREX1, PRR18, RAB40B, TAL1, GNB1L, MCUR1, BBS1, CCR2, TCF7, KCNC1, EZH1,
VPS13D, TGM2, FAM20A, SH2D4A, FBN2, SNX11, PGAP6, RNF4, OBSCN, NRBP2, ZNF275, SIRPB2, ROBO1, OGDHL, FASTKD2, LYPD5, SEZ6, HSD11B1, ZNF813, C22orf15, CABP5, RNF185, SUFU, ADGRF2P, RGS11,
ERO1B, POMT2, TTC16, SLC6A14, TMEM68, SLC22A14, ERVV-1, GLI3, HDAC9, PHKB, MAP6, N4BP2L1, ABCC6, TICRR, LZTS1, BDP1, CAVIN4, LAMA4, GOLGB1, ZNF526, RGS5, IP6K3, CD101, DZIP1, SLC26A9,
FBXL6, KRTAP4-5, DGKE, MIF4GD, MPPE1, ITPRIPL2, MSI1, PDLIM5, PNMA2, IQCJ, SLC25A45, PEX14, GEMIN4, ATP8B3, ARHGEF7, TCOF1, FOXE1, MYD88, TMEM18, CEBPD, SCD, ZNF626, PHF21A, SMIM20, TMEM132D,
LRRTM3, KCNN4, EHMT1, BET1, KIF5C, TRPV3, PKM, JDP2, C20orf203, ZSCAN23, TJP1, ZSCAN25, TJP2, STMN1, RGPD1, PDE8B, AAGAB, PPIP5K2, RAG1, CTDSP2, BTG2, DKK2, ELOVL2, KDM5B, CDK14,
SIM1, SCN4B, ZBTB37, GGCX, ZFP42, SAV1, ELMO2, NECTIN4, POP4, SLC35A5, HAVCR2, FCGR1A, DHH, ZNF3, PLEKHG4B, BTN3A1, MLLT1, EDAR, FURIN, SP140, WASHC1, PHKA1, POU2F1, CCDC68, EEF1A1,
RMND1, CYTH2, IFITM10, ZNF445, SLC9C1, SLC24A4, GABRA5, PPDPF, PACRGL, ANKRD13B, AVEN, ZKSCAN4, LMO4, CC2D2B, FAM91A1, IL1B
